Gene set: MP_INCREASED_ANTI_SINGLE_STRANDED_DNA_ANTIBODY_LEVEL
Species: Mus musculus
Database: MSigDB 2026.2.Mm, Mammalian Phenotype Ontology
Description: increase in the level of antibodies that recognize single stranded DNA
Exact source: MP:0004771

Members (19):
- Bcl2l11 (BCL2 like 11)
- C4b (complement C4B)
- Cd276 (CD276 antigen)
- Cd72 (CD72 antigen)
- Cd79a (CD79A antigen (immunoglobulin-associated alpha))
- Cdkn1a (cyclin dependent kinase inhibitor 1A)
- Cyp19a1 (cytochrome P450, family 19, subfamily a, polypeptide 1)
- Fas (Fas cell surface death receptor)
- Gadd45a (growth arrest and DNA-damage-inducible 45 alpha)
- H2-Ab1 (histocompatibility 2, class II antigen A, beta 1)
- Ikzf3 (IKAROS family zinc finger 3)
- Il6st (interleukin 6 signal transducer)
- Pgap3 (post-GPI attachment to proteins 3)
- Ro60 (Ro60, Y RNA binding protein)
- Scarf1 (scavenger receptor class F, member 1)
- Thbs1 (thrombospondin 1)
- Tlr7 (toll-like receptor 7)
- Traf3ip2 (TRAF3 interacting protein 2)
- Was (Wiskott-Aldrich syndrome)
